MP_ABNORMAL_GROOMING_BEHAVIOR
Mus musculus, MSigDB 2026.2.Mm, Mammalian Phenotype Ontology

defects in the standard of behavior of cleaning and/or keeping outward appearance tidy (self, mate or offspring)

Exact source: MP:0001440

Members (140):
Adcy3, Adcyap1, Adnp, Agtpbp1, Ank2, Arhgap32, Arhgap44, Arid1b, Arid5b, Atp1a2, Atp2b1, Atp2b4, Bdnf, Bex3, Bhlhe22, Brinp1, Cacna1c, Ccdc141, Cckbr, Cdh23, Chd8, Chrna4, Chst8, Ckmt1, Cntnap2,
Cntnap4, Col17a1, Col6a5, Cplx2, Crebbp, Crhr2, Csmd3, Ctsl, Cyp19a1, Ddo, Discn, Dlg4, Dlgap1, Dlgap3, Dlgap4, Drd3, Drgx, Dvl1, Eid1, Eif4ebp2, Elfn2, Elp1, Elp2, En2, Epg5,
Espn, Fmr1, Foxg1, Foxo6, Frmd5, Gabra1, Gigyf1, Gpr88, Gprasp2, Grhl3, Gria2, Grid2, Grin1, Grn, Grp, Gtf2ird1, Hdac4, Hmga2, Hmox1, Hoxb8, Hprt1, Htr2c, Htt, Itpr3, Jakmip1,
Kif3b, Kmt2d, L1cam, Lmna, Lrrk2, Lsamp, Mag, Maoa, Mapt, Mbd5, Mecp2, Mir592, Nat8l, Nbea, Ndn, Ndufs4, Neurod2, Nexmif, Nfkbiz, Nmb, Nmur2, Nos1, Nox3, Nrep, Nrxn1,
Otc, Oxt, Pak2, Pianp, Plppr5, Pogz, Ppt1, Prdm8, Prex1, Prrt2, Pstpip2, Pth2r, Qki, Rad23b, Scn1a, Selenop, Sftpc, Shank2, Shank3, Slc6a3, Slc6a5, Slc6a8, Slc9a1, Slc9a9, Slitrk5,
Syn2, Syne1, Tafa3, Taok1, Tbr1, Tcf4, Tmem160, Tmem79, Tnf, Ube3b, Usf1, Vegfa, Vrk3, Zfp462, Zswim6
